regulation of sperm capacitation
Sus scrofa, Gene Ontology annotations

Any process that modulates the frequency, rate or extent of sperm capacitation.

Identifier: GO:1902490
Parent terms: is a regulation of multicellular organismal process; is a regulation of cell maturation; is a regulation of reproductive process
Regulates: regulates sperm capacitation
Child terms with annotated genes: positive regulation of sperm capacitation (4)
Aspect: biological process
Evidence codes: IBA biological aspect of ancestor

Genes annotated directly (1):
- TCP11 (t-complex 11): involved in, IBA

Further genes annotated to more specific terms (4):
BSPH1, ADAM7, BSP1, ELSPBP1
